Structure: Malpighian tubule tip cell primordium
Species: Drosophila melanogaster
Database: Alliance of Genome Resources curated wild-type expression
Description: A(n) primordium that develops into some embryonic Malpighian tubule tip cell. It develops from some Malpighian tubule primordium.
Identifier: FBbt:00005502
Parent terms: is a developing embryonic structure; is a primordium; is a posterior ectoderm derivative; part of late extended germ band embryo; part of dorsal closure embryo

Genes expressed here (7):
- ase (asense): (embryonic stage, in situ reporter) PMID:11861476
- Kr (Kruppel): (embryonic stage 12, immunohistochemistry) PMID:9755176; (embryonic stage 11, immunohistochemistry) PMID:9755176
- NaPi-T (Na[+]-dependent inorganic phosphate cotransporter): (embryonic stage 12, RNA in situ); (embryonic stage 11, RNA in situ)
- numb (numb): (embryonic stage 12, immunohistochemistry) PMID:10625542; (embryonic stage 11, immunohistochemistry) PMID:10625542
- blot (bloated tubules): (embryonic stage 13, in situ reporter) PMID:10433833; (embryonic stage 13, RNA in situ) PMID:10433833; 2 more
- RhoGEF64C (Rho guanine nucleotide exchange factor at 64C): (embryonic stage 12, RNA in situ); (embryonic stage 11, RNA in situ)
- Dgk (Diacyl glycerol kinase): (embryonic stage 12, RNA in situ); (embryonic stage 11, RNA in situ)
